Organism: Homo sapiens
Source: MSigDB 2026.2.Hs, Reactome pathways

Members (1111):
AAAS, ACE2, ACOT2, ADRM1, AGRN, AKT1, AKT2, AKT3, ALYREF, ANO1, ANO10, ANO2, ANO3, ANO4, ANO5, ANO6, ANO7, ANO8, ANO9, AP1B1, AP1G1, AP1M1, AP1M2, AP1S1, AP1S2,
AP1S3, AP2A1, AP2A2, AP2B1, AP2M1, AP2S1, APOA1, APOBEC3G, AQR, ARF1, ARID4A, ARID4B, ARIH1, ATG14, ATG7, ATL2, ATP1A1, ATP1A2, ATP1A3, ATP1A4, ATP1B1, ATP1B2, ATP1B3, ATP6V1H, AUP1,
AXL, B2M, BAG2, BANF1, BCAP31, BCAS2, BCL2L1, BECN1, BLNK, BRD4, BRMS1, BST2, BTF3, BTK, BTRC, BUD31, C1QA, C1S, C4A, C4B, C4BPA, C4BPB, C4B_2, CALR, CAMK2A,
CAMK2B, CAMK2D, CAMK2G, CANX, CASP1, CAV1, CBX1, CCAR1, CCNC, CCNH, CCNK, CCNT1, CCNT2, CCR5, CD14, CD209, CD247, CD28, CD2BP2, CD300A, CD33, CD4, CD79A, CD79B, CD8B,
CDC40, CDC5L, CDC73, CDK19, CDK7, CDK8, CDK9, CEBPD, CGAS, CHD3, CHD4, CHERP, CHMP1A, CHMP2A, CHMP2B, CHMP3, CHMP4A, CHMP4B, CHMP4C, CHMP5, CHMP6, CHMP7, CHUK, CLDN1, CLEC4M,
CLEC5A, CLINT1, CLP1, CLTA, CLTC, CLU, CNBP, COG1, COMT, CPSF1, CPSF2, CPSF3, CPSF4, CPSF6, CPSF7, CRB3, CRBN, CREB1, CREBBP, CRNKL1, CSNK1A1, CSNK2A1, CSNK2A2, CSNK2B, CSTF1,
CSTF2, CSTF2T, CSTF3, CTDP1, CTNNB1, CTNNBL1, CTR9, CTSL, CUL3, CUL5, CWC15, CWC22, CWC25, CWC27, CX3CR1, CXCR4, CYSLTR1, DAD1, DAXX, DDOST, DDX20, DDX23, DDX3X, DDX42, DDX46,
DDX5, DHX15, DHX16, DHX38, DHX9, DNAJA2, DNAJB11, DNAJC10, DNAJC3, DNAJC8, DOCK2, DPM1, DPM2, DPM3, DYNC1H1, DYNC1I1, DYNC1I2, DYNC1LI1, DYNC1LI2, DYNLL1, DYNLL2, DYNLT1, EDEM2, EED, EEF1A1,
EFTUD2, EGFR, EIF2AK2, EIF4A1, EIF4A2, EIF4A3, EIF4E, EIF4E3, EIF4G1, EIF4G2, EIF4G3, ELAVL1, ELAVL2, ELK1, ELL, ELMO1, ELOA, ELOA2, ELOB, ELOC, EMC4, EP300, ERCC2, ERCC3, EXOC1,
EZH2, F2, FASN, FAU, FEN1, FIP1L1, FKBP1A, FKBP4, FNTA, FNTB, FURIN, FUS, FUT8, FXYD1, FXYD2, FXYD3, FXYD4, FXYD6, FXYD7, FYN, G3BP1, G3BP2, GALNT1, GANAB, GAS6,
GATAD2A, GATAD2B, GBF1, GBP1, GEMIN2, GEMIN4, GEMIN5, GEMIN6, GEMIN7, GEMIN8, GJA1, GOLGA7, GPC1, GPC2, GPC3, GPC4, GPC5, GPC6, GPKOW, GPS2, GRB2, GRPEL1, GRSF1, GSK3A, GSK3B,
GTF2A1, GTF2A2, GTF2B, GTF2E1, GTF2E2, GTF2F1, GTF2F2, GTF2H1, GTF2H2, GTF2H3, GTF2H4, GTF2H5, H2AC1, H2AC11, H2AC12, H2AC13, H2AC14, H2AC15, H2AC16, H2AC17, H2AC18, H2AC19, H2AC20, H2AC21, H2AC25,
H2AC4, H2AC6, H2AC7, H2AC8, H2BC1, H2BC10, H2BC11, H2BC12, H2BC13, H2BC14, H2BC15, H2BC17, H2BC18, H2BC21, H2BC26, H2BC3, H2BC4, H2BC5, H2BC6, H2BC7, H2BC8, H2BC9, H3C1, H3C10, H3C11,
H3C12, H3C13, H3C14, H3C15, H3C2, H3C3, H3C4, H3C6, H3C7, H3C8, H4C1, H4C11, H4C12, H4C13, H4C14, H4C15, H4C16, H4C2, H4C3, H4C4, H4C5, H4C6, H4C8, H4C9, HAVCR1,
HCK, HDAC1, HDAC2, HDAC3, HDLBP, HERC5, HLA-A, HLA-B, HLA-C, HLA-E, HLA-F, HLA-G, HMG20B, HMGA1, HNRNPA0, HNRNPA1, HNRNPA2B1, HNRNPA3, HNRNPC, HNRNPD, HNRNPF, HNRNPH1, HNRNPH2, HNRNPK, HNRNPL,
HNRNPM, HNRNPR, HNRNPU, HNRNPUL1, HSP90AA1, HSP90AB1, HSPA1A, HSPA1B, HSPA5, HSPA8, HSPG2, HYOU1, IFIH1, IFIT1, IFIT2, IFIT3, IFNA1, IFNA10, IFNA14, IFNA16, IFNA17, IFNA2, IFNA21, IFNA4, IFNA5,
IFNA6, IFNA7, IFNA8, IFNAR1, IFNAR2, IFNB1, IFNGR1, IFNGR2, IGF1R, IGHD, IGHM, IGHV1-2, IGHV1-46, IGHV1-69, IGHV2-5, IGHV2-70, IGHV3-11, IGHV3-13, IGHV3-23, IGHV3-30, IGHV3-33, IGHV3-48, IGHV3-53, IGHV3-7, IGHV4-34,
IGHV4-39, IGHV4-59, IGKV1-12, IGKV1-16, IGKV1-17, IGKV1-33, IGKV1-39, IGKV1-5, IGKV1D-12, IGKV1D-16, IGKV1D-33, IGKV1D-39, IGKV2-28, IGKV2-30, IGKV2D-28, IGKV2D-30, IGKV2D-40, IGKV3-11, IGKV3-15, IGKV3-20, IGKV3D-20, IGKV4-1, IGKV5-2, IGLC2, IGLC3,
IGLV1-40, IGLV1-44, IGLV1-47, IGLV1-51, IGLV2-11, IGLV2-14, IGLV2-23, IGLV2-8, IGLV3-1, IGLV3-19, IGLV3-21, IGLV3-25, IGLV3-27, IGLV6-57, IGLV7-43, IKBKB, IKBKE, IKBKG, IL17A, IL17F, IL17RA, IL17RC, IL1R1, IL6R, IMPDH1,
IMPDH2, IPO5, IPO7, IRAK1, IRAK2, IRF3, IRF7, ISCU, ISG15, ISY1, ITCH, ITGA4, ITGB1, JAK1, JAK2, JAK3, KDELR1, KDM1A, KEAP1, KPNA1, KPNA2, KPNA3, KPNA4, KPNA5, KPNA7,
KPNB1, LARP1, LCK, LEO1, LIG1, LIG4, LY6E, LY96, LYN, MAGT1, MAN1B1, MAN2A1, MAP1B, MAP1LC3B, MAP3K7, MAPKAP1, MAPRE3, MASP1, MASP2, MAVS, MBD3, MBL2, MED1, MED10, MED11,
MED12, MED13, MED13L, MED14, MED15, MED16, MED17, MED18, MED19, MED20, MED21, MED22, MED23, MED24, MED25, MED26, MED27, MED28, MED29, MED30, MED31, MED4, MED6, MED7, MED8,
MED9, MERTK, MGAT1, MGAT2, MGAT4A, MGAT4B, MGAT4C, MGAT5, MLKL, MLST8, MMP9, MNAT1, MOGS, MRC1, MTA1, MTA2, MTA3, MTOR, MVB12A, MVB12B, NACA, NCBP1, NCBP2, NCK1, NCOR1,
NCOR2, NDC1, NEDD4L, NEK2, NELFA, NELFB, NELFCD, NELFE, NFE2L2, NFKB1, NFKBIA, NFKBIB, NLRP12, NLRP3, NMI, NMT1, NMT2, NOD1, NOD2, NPIPB3, NPLOC4, NPM1, NR3C1, NRBP1, NRP1,
NUCLEOLIN, NUDT21, NUP107, NUP133, NUP153, NUP155, NUP160, NUP188, NUP205, NUP210, NUP214, NUP35, NUP37, NUP42, NUP43, NUP50, NUP54, NUP58, NUP62, NUP85, NUP88, NUP93, NUP98, OAS2, OST4,
OSTC, P4HA1, P4HA2, P4HA3, P4HB, PABPC1, PABPN1, PACS1, PAF1, PAK2, PALS1, PAPOLA, PARP1, PARP10, PARP14, PARP16, PARP4, PARP6, PARP8, PARP9, PATJ, PCBP1, PCBP2, PCF11, PDCD1,
PDCD6IP, PDIA3, PDPK1, PEX19, PHF21A, PHF5A, PIK3C3, PIK3R1, PIK3R4, PKLR, PLCG2, PLRG1, PML, POLR2A, POLR2B, POLR2C, POLR2D, POLR2E, POLR2F, POLR2G, POLR2H, POLR2I, POLR2J, POLR2K, POLR2L,
POM121, POM121C, PPIA, PPIB, PPIE, PPIG, PPIH, PPIL1, PPIL3, PPIL4, PPIL6, PPP1CA, PPP1CB, PPP1CC, PQBP1, PRCC, PRKCSH, PRKG1, PRKG2, PRMT1, PROS1, PRPF19, PRPF6, PRPF8, PRR5,
PSIP1, PSMA1, PSMA2, PSMA3, PSMA4, PSMA5, PSMA6, PSMA7, PSMB1, PSMB2, PSMB3, PSMB4, PSMB5, PSMB6, PSMB7, PSMC1, PSMC2, PSMC3, PSMC4, PSMC5, PSMC6, PSMD1, PSMD11, PSMD12, PSMD13,
PSMD14, PSMD2, PSMD3, PSMD6, PSMD7, PSMD8, PTBP1, PTGES3, PTPN11, PTPN6, PUF60, PYCARD, RAB5A, RAB5B, RAB5C, RAC1, RAE1, RAN, RANBP1, RANBP2, RANGAP1, RB1, RBBP4, RBBP7, RBM10,
RBM17, RBM22, RBM5, RBMX, RBX1, RCAN3, RCC1, RCOR1, RELA, REST, RETREG1, RICTOR, RIGI, RIPK1, RIPK2, RIPK3, RNASEK, RNF135, RNGTT, RNMT, RNPS1, ROCK1, ROCK2, RPL10, RPL10A,
RPL10L, RPL11, RPL12, RPL13, RPL13A, RPL14, RPL15, RPL17, RPL18, RPL18A, RPL19, RPL21, RPL22, RPL22L1, RPL23, RPL23A, RPL24, RPL26, RPL26L1, RPL27, RPL27A, RPL28, RPL29, RPL3, RPL30,
RPL31, RPL32, RPL34, RPL35, RPL35A, RPL36, RPL36A, RPL36AL, RPL37, RPL37A, RPL38, RPL39, RPL39L, RPL3L, RPL4, RPL41, RPL5, RPL6, RPL7, RPL7A, RPL8, RPL9, RPLP0, RPLP1, RPLP2,
RPN1, RPN2, RPS10, RPS11, RPS12, RPS13, RPS14, RPS15, RPS15A, RPS16, RPS17, RPS18, RPS19, RPS2, RPS20, RPS21, RPS23, RPS24, RPS25, RPS26, RPS27, RPS27A, RPS27L, RPS28, RPS29,
RPS3, RPS3A, RPS4X, RPS4Y1, RPS4Y2, RPS5, RPS6, RPS7, RPS8, RPS9, RPSA, RPTOR, RRBP1, RTF1, RTN3, RUNX1, S1PR1, SAP18, SAP30, SAP30L, SAR1B, SCAP, SDC1, SDC2, SDC3,
SDC4, SEC11A, SEC11C, SEC13, SEC23A, SEC24A, SEC24B, SEC24C, SEC24D, SEH1L, SEM1, SERPINE1, SF3A1, SF3A2, SF3A3, SF3B1, SF3B2, SF3B3, SF3B4, SF3B5, SF3B6, SFN, SFTPD, SH3KBP1, SIGMAR1,
SIKE1, SKIC8, SKP1, SLC25A4, SLC25A5, SLC25A6, SMAD3, SMAD4, SMN1, SMN2, SMNDC1, SNF8, SNRNP200, SNRNP40, SNRPA1, SNRPB, SNRPB2, SNRPD1, SNRPD2, SNRPD3, SNRPE, SNRPF, SNRPG, SNRPN, SNW1,
SOS1, SP1, SPCS1, SPCS2, SPCS3, SRPK1, SRPK2, SRRM1, SRRM2, SRRT, SRSF1, SRSF11, SRSF2, SRSF3, SRSF4, SRSF5, SRSF6, SRSF7, SRSF9, SSRP1, ST3GAL1, ST3GAL2, ST3GAL3, ST3GAL4, ST6GAL1,
ST6GALNAC2, ST6GALNAC3, ST6GALNAC4, STAT1, STAT2, STING1, STT3A, STT3B, SUDS3, SUGP1, SUMO1, SUN2, SUPT16H, SUPT4H1, SUPT5H, SUZ12, SYK, SYMPK, TAB1, TAB2, TAB3, TAF1, TAF10, TAF11, TAF12,
TAF13, TAF15, TAF1L, TAF2, TAF3, TAF4, TAF4B, TAF5, TAF6, TAF7, TAF7L, TAF8, TAF9, TAF9B, TAL1, TAOK1, TBK1, TBL1X, TBL1XR1, TBP, TCEA1, TGFB1, TIMD4, TJP1, TKFC,
TLR1, TLR2, TLR3, TLR4, TLR6, TLR7, TLR8, TLR9, TMEM258, TMPRSS2, TOMM70, TPR, TRAF3, TRAF6, TRIM25, TRIM28, TRIM4, TSG101, TUBA1A, TUBA1B, TUBA1C, TUBA3C, TUBA3D, TUBA3E, TUBA4A,
TUBA4B, TUBA8, TUBAL3, TUBB, TUBB1, TUBB2A, TUBB2B, TUBB3, TUBB4A, TUBB4B, TUBB6, TUBB8, TUBB8B, TUFM, TUSC3, TXNL4A, TYK2, TYRO3, U2AF1, U2AF1L4, U2AF2, U2SURP, UBA1, UBA3, UBA5,
UBA52, UBA6, UBA7, UBAP1, UBB, UBC, UBE2I, UBE2L6, UBE2N, UBE2V1, UBR4, UFD1, UVRAG, VAV1, VCP, VEGFA, VHL, VIM, VPS11, VPS16, VPS18, VPS25, VPS28, VPS33A, VPS33B,
VPS36, VPS37A, VPS37B, VPS37C, VPS37D, VPS39, VPS41, VPS45, VPS4A, VPS4B, VTA1, VTN, WBP11, WDR33, XAB2, XPO1, XRCC4, XRCC5, XRCC6, XRN1, YBX1, YWHAB, YWHAE, YWHAG, YWHAH,
YWHAQ, YWHAZ, ZBP1, ZCRB1, ZDHHC11, ZDHHC2, ZDHHC20, ZDHHC3, ZDHHC5, ZDHHC8, ZDHHC9

Gene set: REACTOME_VIRAL_INFECTION_PATHWAYS
Viral Infection Pathways
Exact source: R-HSA-9824446
